Organism: Homo sapiens
Source: Gene Ontology annotations
Aspect: biological process
Evidence codes: IEA electronic annotation

Genes annotated directly (1):
- FOXD1 (forkhead box D1): involved in, IEA

Further genes annotated to more specific terms (2):
- SMAD4 (SMAD family member 4)
- BMP7 (bone morphogenetic protein 7)

GO term: nephrogenic mesenchyme development
The biological process whose specific outcome is the progression of a nephrogenic mesenchyme from an initial condition to its mature state. This process begins with the formation of nephrogenic mesenchyme and ends with the mature structure. Nephrogenic mesenchyme is the tissue made up of loosely connected mesenchymal cells in the nephron.
Identifier: GO:0072076
Parent terms: is a kidney mesenchyme development; part of nephron development
Child terms with annotated genes: nephrogenic mesenchyme morphogenesis (2)
